# mmu-miR-103-3p

Organism: Mus musculus
Source: RegNetwork

Targets (695):
Eif5b, Nsg1, Gabra6, Epha7, Maf1, Pikfyve, Cntnap1, Sos1, Tns3, Irs4, Axin2, Zhx1, Xrn2, Tmem178b, Dclk1, Zbtb34, Erc2, Sbno1, Cybb, Rnmt, Tmcc1, Pou5f1, Ccnjl, Cphx1, Cdc27,
Usp14, Mast1, Frmd4a, Asphd1, Mff, Cul4b, Slc71a2, Pianp, Cnot1, Arid1b, Zfp207, Septin3, Plxna2, Htr4, Sec24a, Rasl12, Rpgrip1l, Rab40b, Ube2a, Ak4, Ttl, Zfp592, Pex5, Zmym2, Gga2,
Slain2, Etnk1, Mbnl1, Lmod1, Lin28a, Ank1, Glra2, Tmem198b, Klf4, Fbxo10, Ccnj, Smyd5, Mecp2, Itga7, Traf3, Adamtsl3, Creld1, Dpysl5, Trappc12, Nrn1, Pdcd10, Auh, Wnk3, Ttll7, Tbl1xr1,
Slc35g1, Gnao1, Elovl6, Ago4, Thoc2, Klc1, Btg2, Ino80d, Fabp3, Mob4, Cdc73, Efnb1, Ttc23, AI837181, Rbm24, Cyp8b1, Smad2, Cdk8, Sel1l3, Zfp449, Fermt2, Dgkk, Elmo2, Ubfd1, Ak2,
Coro2b, Ap3m1, Eif2b3, Hacd2, Mapk8, Sall1, Nav2, Kdm7a, Dcun1d4, Mef2d, Ddx1, Ccnd3, Mmp24, Ahsa2, Plch2, Ifng, Csnk1g2, Rassf8, Ifi44, C77370, Tlk1, Lrig2, Krt33a, Smurf1, Pou3f3,
Bclaf3, Eva1a, Pacc1, Gnpnat1, Map4, Usp19, Tmem183a, Lats1, Flot2, Cc2d1b, Fezf1, Trio, Kif3b, Kcnip2, Rfx5, Chd1, Tsc1, Slc4a8, Nf1, Rcan1, Rgr, Spats2l, Scart2, Itsn2, Gpatch8,
Snx12, Mga, Rnf24, Slc10a7, Copb1, Col5a3, Gcnt7, Micall1, Zcchc2, Rc3h1, Ptpn4, Ndor1, Amer1, Sdcbp, Clock, Fbxl20, Nav1, Pacsin1, Mtmr4, Tspan5, Dlgap4, Tmem47, Cdkl2, Scg5, Grm3,
Arhgap17, Rspo3, Nsmaf, Rnf220, Hdgfl2, Setd1b, Rpn2, Hcfc1, Atp7a, Vwc2l, Psmf1, Unc119b, Pde3b, Fam78b, Nat8l, Celf2, Ctnnd1, Foxj2, Mtmr3, Tnrc6b, Akap9, Pde10a, B4galt7, Phkb, Nkx2-1,
Rnf19a, Agl, Ddb1, Rtl8c, Iars1, Tln1, E330013P04Rik, Bcl2l11, Tacstd2, 4831426I19Rik, Znrf2, Rsf1, Lrrn3, Slc8a2, Hus1, Stxbp5, Lrrc4c, Glud1, Baz2a, Zkscan1, Polr3d, Cdc37l1, Fam98b, Saraf, Stc1,
Pik3r4, Stag1, Rtca, Cdk6, Dgka, Twf1, Atoh1, Nol4l, Sf3b3, Mapk7, Dll1, Bach2, Tmem65, Usp42, Vbp1, Ttpal, Cdc6, Carm1, Tmem208, Eif4g1, Unc5a, Sh3bp5, Ipcef1, Ccn4, Slamf1,
Hprt1, Ppp2r5a, Sorcs2, Tle4, Tarbp2, N4bp1, Irf2bp1, Socs7, Zdhhc6, Arf3, Tspan7, Mapk9, Zfp280d, Peg10, Mtss1, Ndel1, Tpp2, Phf20, Lrp11, Man2a1, Aqp11, Hgf, Eml5, Dlg5, Pde4dip,
Avl9, Adgrb3, Ccne1, Ibtk, Nfatc3, Osbpl6, Egflam, Chic1, Yipf6, Esam, Ttpa, Ddx46, Snx3, Chrm1, Epc2, Gpcpd1, Elovl5, Tgm3, Slco5a1, Deup1, Dppa1, Zbtb10, Tacc1, Cox7a2l, Ctr9,
Galnt7, Cnot6l, Tmem121b, D430041D05Rik, Gins3, G3bp2, Phyhipl, Bace1, Ddx4, Arnt, Kcna2, Trpc3, Bivm, 5031410I06Rik, Pi4kb, Hic2, Eda, Ppm1e, Chd5, Btrc, Naa15, Celsr2, Zfp326, St8sia3, Dlg4,
Gopc, Igsf21, Uchl5, Wfdc3, Trpc4ap, Npas3, Mapkapk3, Atp13a3, Nectin1, Ppip5k2, Hmga1b, Nedd9, Gskip, Fig4, Rnf125, Cyyr1, Fam168b, Maml1, Zbtb39, Synj1, Cacnb4, Dicer1, Kl, Tmem150b, Aff4,
Lin28b, Thy1, Lrp1, Rad23b, Fez2, Ppp2r5e, Chd6, Wnt3a, Nova1, Poldip2, Entpd7, Gga3, Dusp22, Pitpna, Sec14l1, Slitrk1, Pomgnt1, Ppp3r1, Ank3, Appl1, Bdnf, Rab9b, Msi2, Kmt2a, Ube2r2,
Mms22l, Srsf9, Lrp1b, Myadm, Ppp6c, Sdf2, Ankrd33b, Ctbp2, Sinhcaf, Nlgn1, Runx1t1, Nfyb, Ski, Shroom3, Esrra, Ret, Pwwp2b, Pnisr, Ky, Nfib, Sall4, Styk1, Apba1, Zbtb43, Gpc6,
Tram1, Bcl11a, Hycc1, Btla, Sec22a, Pabpc1l, Lrp2, Agfg1, Tex261, Tnik, Paqr4, Arl8b, Myo5b, Nfat5, Dsel, Kif5a, Chd2, Yae1d1, Kpna1, Tmem268, Zfp654, Tmem201, Capza2, Adgra2, Prmt8,
Krit1, Myzap, Prkar2a, Dcbld2, Bcl2l2, Ppp2r5c, Zeb2os, Pappa2, Prim2, Nup58, Axl, Arih1, Bcat2, Etv3, Zbtb8a, Zfpm2, Fbxw7, Ncoa6, Vamp1, Phf19, Plpp6, Camk2g, Cpeb3, Srsf10, Ankfy1,
Efr3b, Ap3b1, Caprin1, Ptgs2, Ppp2r3c, Wdr20rt, Zfp518b, Def6, Cacna2d1, Stxbp1, Rock2, Slc8a1, Ehhadh, Dcp1a, Tmem260, Pnn, Sms, Eif6, Clspn, Entrep3, Pmch, Dnaja2, Erich4, Gns, Faf2,
Adgrl3, Ppig, Gcsam, Luzp1, Actg1, Zfp711, Herc2, Dnai7, Gabrg2, Tmem33, Fgf10, Sipa1l2, Fut1, Rnf38, Stox2, Hnrnpa2b1, Fam133b, Ccser1, Fubp1, Skor1, Adgrb1, Kcnc4, Fam117b, Snx11, Sptbn4,
Vcf1, Nckap5l, Mbnl3, Itpr1, Rassf5, Clasrp, Rab6a, Slc31a1, Syde2, Ido2, Eif4b, Rap2c, Gm7334, Krt14, Ago1, Pik3r1, Smad5, Six4, She, Rai14, Serbp1, Vcan, Ptpn14, Nktr, Psmd7,
Mmel1, Megf11, Kcnip1, Syndig1, Cspg4, Thbs1, Btbd7, Csde1, Gpc3, Susd6, Sp4, Dse, Fnbp1l, Llgl2, Pcdh17, Rab11fip2, Styx, Gabbr1, Zyx, Klhl18, Sox6, Actr2, Armc8, Hapstr1, Dvl1,
Patz1, C1ql3, Tcl1, Ndnf, Gprasp1, Nfia, Tgfbr3, Hlf, Mll2, Gm5458, Cmtm8, Med26, Upf2, Myb, Peli2, Rasgef1b, Suz12, Tagln3, Sntg2, Pakap, Nrbp1, Mtf1, Slc22a17, Cab39, Nufip2,
Armc1, Nos1, Hycc2, Cask, Nr2c2, Strip1, Prkg1, Tgif2, Rgs4, Hsd17b7, Syt6, Scamp5, Usf3, Furin, Mapk8ip2, Scaf4, Kcnh1, Mier1, Tardbp, Kpnb1, Fbxl5, Dsc1, Loxl3, Tmem25, Mlycd,
Cdk5r1, Ywhah, Necap1, Snrk, Zc2hc1a, Trabd2b, Kif5c, Satb2, Maml2, Fasn, Lrrc57, Cops2, Eif3a, Nrip3, Aym1, P4htm, Vapb, Ppp1ca, Fchsd1, Tle1, Ubr3, Rybp, BC017612, Rsbn1, Ash1l,
Slc4a7, Taf5, Washc4, Zc3h7b, Gpd1, Adam15, Cpd, Pde4b, Cyria, Mpp2, Stxbp6, Eif5, Slc20a2, Cryl1, Ihh, Sh3gl2, Nol3, Camkv, Sun2, Abl2, Kif21a, Mycbp, Otud4, Prr14l, Kcnb2,
Slitrk6, Mccc2, Abcc3, Pum1, Hmga1, Chst11, Wnk1, Spaca1, Lats2, Rbm8a, Rpl29, Tbkbp1, Syvn1, Atp8b4, Ogt, Atn1, Onecut2, Braf, Frk, Hibadh, Nek4, Slc25a46, Otx1, Efnb2, Enpp2,
D5Ertd579e, Arpp19, Ankib1, Olfm1, Zic5, Cdk14, Fat3, Ppp6r2, Bag3, Hdgfl3, Macf1, Srsf6, Scn2a, Prrt2, Blmh, Xpo7, Med21, Gpr63, Scn8a, Pth
